Organism: Candida tropicalis MYA-3404
Source: Gene Ontology annotations
Aspect: molecular function
Evidence codes: IEA electronic annotation

Genes annotated directly (1):
- TAL1: enables, IEA

GO term: transaldolase activity
Catalysis of the reaction: sedoheptulose 7-phosphate + D-glyceraldehyde 3-phosphate = D-erythrose 4-phosphate + D-fructose 6-phosphate.
Identifier: GO:0004801
Synonyms: sedoheptulose-7-phosphate:D-glyceraldehyde-3-phosphate glyceronetransferase activity
Parent terms: is a transketolase or transaldolase activity
